Organism: Homo sapiens
Source: Harmonizome dataset GO Biological Process Annotations 2023
Set type: biological process
Association: gene-biological process associations from curated gene annotations
Measurement: association by literature curation

Genes (8):
ANGPT2, CDH13, CNTN1, F2RL1, F7, KDR, NTRK3, VEGFA

Gene list: regulation of positive chemotaxis
Any process that modulates the frequency, rate or extent of the directed movement of a motile cell or organism towards a higher concentration in a concentration gradient of a specific chemical. (Gene Ontology, GO_0050926)
Link: http://amigo.geneontology.org/amigo/term/GO_0050926
